Gene list: mRNA Degradation
Species: Homo sapiens
Database: Enrichr library Elsevier Pathway Collection
Set type: genes taking part in a curated pathway
Resource: http://www.transgene.ru/disease-pathways/

Genes (26):
- LSM4 (LSM4 homolog, U6 small nuclear RNA and mRNA degradation associated)
- LSM3 (LSM3 homolog, U6 small nuclear RNA and mRNA degradation associated)
- LSM6 (LSM6 homolog, U6 small nuclear RNA and mRNA degradation associated)
- SKIC2 (SKI2 subunit of superkiller complex)
- PARN (poly(A)-specific ribonuclease)
- DCP2 (decapping mRNA 2)
- PABPC1 (poly(A) binding protein cytoplasmic 1)
- MTREX (Mtr4 exosome RNA helicase)
- DCP1A (decapping mRNA 1A)
- LSM5 (LSM5 homolog, U6 small nuclear RNA and mRNA degradation associated)
- PAN3 (poly(A) specific ribonuclease subunit PAN3)
- PATL1 (PAT1 homolog 1, processing body mRNA decay factor)
- LSM2 (LSM2 homolog, U6 small nuclear RNA and mRNA degradation associated)
- PDLIM1 (PDZ and LIM domain 1)
- EDC4 (enhancer of mRNA decapping 4)
- DHX36 (DEAH-box helicase 36)
- LSM7 (LSM7 homolog, U6 small nuclear RNA and mRNA degradation associated)
- ZCCHC3 (zinc finger CCHC-type containing 3)
- LSM1 (LSM1 homolog, mRNA degradation associated)
- PAN2 (poly(A) specific ribonuclease subunit PAN2)
- UPF1 (UPF1 RNA helicase and ATPase)
- XRN1 (5'-3' exoribonuclease 1)
- TENT4A (terminal nucleotidyltransferase 4A)
- XRN2 (5'-3' exoribonuclease 2)
- EDC3 (enhancer of mRNA decapping 3)
- TENT4B (terminal nucleotidyltransferase 4B)
